Organism: Homo sapiens
Source: Harmonizome dataset GO Molecular Function Annotations 2025
Set type: molecular function
Association: gene-molecular function associations from curated gene annotations
Measurement: association by literature curation

Genes (43):
TRPM1 CALHM3 ATP6V1B1 PRKD2 TRPM3 CALHM5 CHRNE DMAC2L PKD1L3 SLC29A4 PIEZO2 TRPC6 UNC80 ATP6V1B2 TRPV4 UCP3 SLC25A4 PKD2L1 GRIN3B ROMO1 MCOLN1 CALHM2 SLC46A1 ATP6V1F TRPM2
CALHM4 NALCN CALHM6 SLC4A11 SLC25A27 UCP1 SLC25A14 P2RX1 SLC39A2 TRPC1 CALHM1 UCP2 PIEZO1 TRPM6 PKD1 SLC12A2 SLC6A4 TRPV2

Gene list: monoatomic cation transmembrane transporter activity
Link: http://amigo.geneontology.org/amigo/term/GO:0008324
